Phenotype: abnormal sensory neuron physiology
Species: Mus musculus
Database: Mouse Genome Informatics, Mammalian Phenotype annotations of single-gene genotypes
Description: any functional anomaly of cells that innervate an effector (muscle or glandular) tissue and are responsible for transmission of sensory impulses
Identifier: MP:0010055
Parent terms: is a abnormal neuron physiology; is a abnormal somatic nervous system physiology
Child terms with annotated genes: abnormal hair cell physiology (48); abnormal sympathetic neuron physiology (3); abnormal olfactory sensory neuron physiology (2); abnormal vomeronasal sensory neuron physiology (5); abnormal type I cell of carotid body physiology (3)

Genes whose perturbation gives this phenotype (11):
- Ntrk1 (neurotrophic tyrosine kinase, receptor, type 1): Ntrk1<tm1.1Jcar>/Ntrk1<tm1.1Jcar> PMID:21199218
- Trpa1 (transient receptor potential cation channel, subfamily A, member 1): Trpa1<tm1.1Bju>/Trpa1<tm1.1Bju> PMID:18499726
- Efhd1 (EF hand domain containing 1): Efhd1<em1Wei>/Efhd1<em1Wei> PMID:32414840
- Trpm3 (transient receptor potential cation channel, subfamily M, member 3): Trpm3<tm1Lex>/Trpm3<tm1Lex> PMID:21555074
- Ffar4 (free fatty acid receptor 4): Ffar4<tm1Sdmk>/Ffar4<tm1Sdmk> PMID:20573884
- Kcnt1 (potassium channel, subfamily T, member 1): Kcnt1<tm1.2Acsc>/Kcnt1<tm1.2Acsc> PMID:25609627
- Trpv1 (transient receptor potential cation channel, subfamily V, member 1): Trpv1<tm1Jul>/Trpv1<tm1Jul> PMID:10764638; Trpv1<tm1Jbd>/Trpv1<tm1Jbd> PMID:18499726
- Ffar1 (free fatty acid receptor 1): Ffar1<tm1Dgen>/Ffar1<tm1Dgen> PMID:20573884
- Cnga2 (cyclic nucleotide gated channel alpha 2): Cnga2<tm1Reed>/Y PMID:11257220; Cnga2<tm2Reed>/Y PMID:11257220
- Slc24a4 (solute carrier family 24 (sodium/potassium/calcium exchanger), member 4): Slc24a4<tm1.1Hazh>/Slc24a4<tm1.1Hazh> PMID:22057188
- Tmem87a (transmembrane protein 87A): Tmem87a<em1Glwn>/Tmem87a<em1Glwn> PMID:38422143; Tmem87a<em1Glwn>/Tmem87a<+> PMID:38422143

Further genes annotated to more specific terms (60):
- Gjb6 (gap junction protein, beta 6)
- Nptn (neuroplastin)
- Cib2 (calcium and integrin binding family member 2)
- Ush1g (USH1 protein network component sans)
- Cdkn2d (cyclin dependent kinase inhibitor 2D)
- Cacna1d (calcium channel, voltage-dependent, L type, alpha 1D subunit)
- Slc17a8 (solute carrier family 17 (sodium-dependent inorganic phosphate cotransporter), member 8)
- Triobp (TRIO and F-actin binding protein)
- Otof (otoferlin)
- Chd7 (chromodomain helicase DNA binding protein 7)
- Myo15a (myosin XVA)
- Ush1c (USH1 protein network component harmonin)
- Fpr3 (formyl peptide receptor 3)
- Kcnma1 (potassium large conductance calcium-activated channel, subfamily M, alpha member 1)
- Pdzd7 (PDZ domain containing 7)
- Maged1 (MAGE family member D1)
- Otos (otospiralin)
- Cabp2 (calcium binding protein 2)
- Myo1c (myosin IC)
- Pou1f1 (POU domain, class 1, transcription factor 1)
- Bsn (bassoon)
- Clrn2 (clarin 2)
- Higd1c (HIG1 domain family, member 1C)
- Plcb2 (phospholipase C, beta 2)
- Pirt (phosphoinositide-interacting regulator of transient receptor potential channels)
- Adgrv1 (adhesion G protein-coupled receptor V1)
- Espn (espin)
- Or2b4 (olfactory receptor family 2 subfamily B member 4)
- Ptprq (protein tyrosine phosphatase receptor type Q)
- Baiap2l2 (BAI1-associated protein 2-like 2)
- Scarb2 (scavenger receptor class B, member 2)
- Cdh23 (cadherin related 23 (otocadherin))
- Tecta (tectorin alpha)
- Epas1 (endothelial PAS domain protein 1)
- Pax8 (paired box 8)
- Trpc2 (transient receptor potential cation channel, subfamily C, member 2)
- Chrna10 (cholinergic receptor, nicotinic, alpha polypeptide 10)
- Thrb (thyroid hormone receptor beta)
- Strc (stereocilin)
- Psap (prosaposin)
- Hpn (hepsin)
- Atp2b2 (ATPase, Ca++ transporting, plasma membrane 2)
- Ffar3 (free fatty acid receptor 3)
- Whrn (whirlin)
- Kcnq4 (potassium voltage-gated channel, subfamily Q, member 4)
- Clrn1 (clarin 1)
- Pcdh15 (protocadherin 15)
- Fscn2 (fascin actin-bundling protein 2)
- Tmem63b (transmembrane protein 63b)
- Chrna9 (cholinergic receptor, nicotinic, alpha polypeptide 9)
- Tmc2 (transmembrane channel-like gene family 2)
- Alg10 (ALG10 alpha-1,2-glucosyltransferase)
- Sdhd (succinate dehydrogenase complex, subunit D, integral membrane protein)
- Myo7a (myosin VIIA)
- Tmc1 (transmembrane channel-like gene family 1)
- hb (head bobber)
- Vmn2r26 (vomeronasal 2, receptor 26)
- Pls1 (plastin 1 (I-isoform))
- Slc26a5 (solute carrier family 26, member 5)
- Nrp2 (neuropilin 2)
